Organism: Mus musculus
Source: Mouse Genome Informatics, Mammalian Phenotype annotations of single-gene genotypes

Genes whose perturbation gives this phenotype (38):
- Adipoq (adiponectin, C1Q and collagen domain containing): Adipoq<tm1Ish>/Adipoq<tm1Ish> PMID:23684624
- Alkbh1 (alkB homolog 1, histone H2A dioxygenase): Alkbh1<tm1Klng>/Alkbh1<tm1Klng> PMID:21072209
- Ano6 (anoctamin 6): Ano6<tm1Avor>/Ano6<tm1Avor> PMID:22936354; Ano6<Gt(RRF355)Byg>/Ano6<Gt(RRF355)Byg> PMID:22936354
- Asap1 (ArfGAP with SH3 domain, ankyrin repeat and PH domain1): Asap1<Gt(RRS873)Byg>/Asap1<Gt(RRS873)Byg> PMID:31246957
- Atp6v1h (ATPase, H+ transporting, lysosomal V1 subunit H): Atp6v1h<em1Xhd>/Atp6v1h<+> PMID:27924156
- Bmncr (bone marrow associated noncoding RNA): Bmncr<tm1.1Xhl>/Bmncr<tm1.1Xhl> PMID:30352426
- Cebpb (CCAAT/enhancer binding protein beta): Cebpb<tm1Pfj>/Cebpb<tm1Pfj> PMID:19440205
- Cilk1 (ciliogenesis associated kinase 1): Cilk1<tm1.1Zfu>/Cilk1<tm1.1Zfu> PMID:29098359
- Clec11a (C-type lectin domain family 11, member a): Clec11a<em1Sjm>/Clec11a<em1Sjm> PMID:27976999
- Col12a1 (collagen, type XII, alpha 1): Col12a1<tm1Debi>/Col12a1<tm1Debi> PMID:21670218
- Col1a1 (collagen, type I, alpha 1): Col1a1<Mov13>/Col1a1<Mov13> PMID:8130375; Col1a1<em1Nju>/Col1a1<+> PMID:31369917
- Creb3l1 (cAMP responsive element binding protein 3-like 1): Creb3l1<tm1Kaim>/Creb3l1<tm1Kaim> PMID:19767743
- Crtap (cartilage associated protein): Crtap<tm1Brle>/Crtap<tm1Brle> PMID:17055431
- Dpp3 (dipeptidylpeptidase 3): Dpp3<tm1d(EUCOMM)Hmgu>/Dpp3<tm1d(EUCOMM)Hmgu> PMID:31295380
- Drg2 (developmentally regulated GTP binding protein 2): Drg2<tm1Jgwp>/Drg2<tm1Jgwp> PMID:31861806
- Esr1 (estrogen receptor 1 (alpha)): Esr1<tm1Ksk>/Esr1<tm1Ksk> PMID:15283680
- Flnb (filamin, beta): Flnb<tm1Vshn>/Flnb<tm1Vshn> PMID:17510210
- Fstl1 (follistatin-like 1): Fstl1<tm1.2Mvdh>/Fstl1<tm1.2Mvdh> PMID:21826198
- Fzd9 (frizzled class receptor 9): Fzd9<tm1Uta>/Fzd9<tm1Uta> PMID:21402791
- hydro: hydro/? PMID:24227694
- Id4 (inhibitor of DNA binding 4): Id4<tm1Fsky>/Id4<tm1Fsky> PMID:20628571
- Ifngr1 (interferon gamma receptor 1): Ifngr1<tm1Agt>/Ifngr1<tm1Agt> PMID:21308779
- Il11 (interleukin 11): Il11<tm1Moto>/Il11<tm1Moto> PMID:36424386
- Isg15 (ISG15 ubiquitin-like modifier): Isg15<tm1Kpk>/Isg15<tm1Kpk> PMID:21402791
- Itgb2 (integrin beta 2): Itgb2<tm2Bay>/Itgb2<tm2Bay> PMID:16172402
- Kdm6b (KDM1 lysine (K)-specific demethylase 6B): Kdm6b<tm1.1Cdcn>/Kdm6b<tm1.1Cdcn> PMID:25587042
- Kl (klotho): Kl<kl>/Kl<kl> PMID:10430604
- Lrp5 (low density lipoprotein receptor-related protein 5): Lrp5<tm1Grw>/Lrp5<tm1Grw> PMID:16293698; Lrp5<Gt(OST164883)Lex>/Lrp5<Gt(OST164883)Lex> PMID:17147489
- Ly6a (lymphocyte antigen 6 family member A): Ly6a<tm1Pmf>/Ly6a<tm1Pmf> PMID:12732718
- Med31 (mediator complex subunit 31): Med31<l11Jus15>/Med31<l11Jus15> PMID:20347762
- Mgp (matrix Gla protein): Mgp<tm1Kry>/Mgp<tm1Kry> PMID:23994172
- Mims1 (mitochondrial inner membrane scaffold 1): Fam210a<tm1b(EUCOMM)Wtsi>/Fam210a<+> PMID:29618611
- Naca (nascent polypeptide-associated complex alpha polypeptide): Naca<tm1.1Star>/Naca<tm1.1Star> PMID:19884350; Naca<tm1.1Star>/Naca<+> PMID:19884350
- Nedd4 (neural precursor cell expressed, developmentally down-regulated 4): Nedd4<Gt(XA209)Byg>/Nedd4<Gt(XA209)Byg> PMID:24080509
- Nell1 (NEL-like 1): Nell1<l7R6-6R>/Nell1<l7R6-6R> PMID:16537572
- Nipbl (NIPBL cohesin loading factor): Nipbl<Gt(RRS564)Byg>/Nipbl<+> PMID:32800293
- Plekhm1 (pleckstrin homology and RUN domain containing M1): Plekhm1<tm1.2Hzhao>/Plekhm1<tm1.2Hzhao> PMID:27777970
- Wdr4 (WD repeat domain 4): Wdr4<em1Bcgen>/Wdr4<em1Bcgen> PMID:39255038

Phenotype: decreased bone ossification
decrease in the formation of bone or of a bony substance, or the conversion of fibrous tissue or of cartilage into bone or a bony substance
Identifier: MP:0020040
Parent terms: is a abnormal bone ossification
